Organism: Homo sapiens
Source: Harmonizome dataset GeneRIF Biological Term Annotations
Set type: biological term
Association: gene-biological term associations from literature-supported statements describing functions of genes
Measurement: association by literature curation

Genes (76):
- FAAP20 (FA core complex associated protein 20)
- REV1 (REV1 DNA directed polymerase)
- FANCM (FA complementation group M)
- SLX4 (SLX4 structure-specific endonuclease subunit)
- CHEK1 (checkpoint kinase 1)
- STAT1 (signal transducer and activator of transcription 1)
- NPM1 (nucleophosmin 1)
- HNF4A (hepatocyte nuclear factor 4 alpha)
- FAN1 (FANCD2 and FANCI associated nuclease 1)
- IPO4 (importin 4)
- ERCC4 (ERCC excision repair 4, endonuclease catalytic subunit)
- WRN (WRN RecQ like helicase)
- XRCC6 (X-ray repair cross complementing 6)
- CAPN1 (calpain 1)
- ATR (ATR checkpoint kinase)
- RNF8 (ring finger protein 8)
- RPA1 (replication protein A1)
- CD38 (CD38 molecule)
- IL10 (interleukin 10)
- BRIP1 (BRCA1 interacting DNA helicase 1)
- BLM (BLM RecQ like helicase)
- SPTAN1 (spectrin alpha, non-erythrocytic 1)
- CD34 (CD34 molecule)
- HES1 (hes family bHLH transcription factor 1)
- UBE2T (ubiquitin conjugating enzyme E2 T)
- RAD51C (RAD51 paralog C)
- ALDH2 (aldehyde dehydrogenase 2 family member)
- IMMTP1 (inner membrane mitochondrial protein pseudogene 1)
- NDUFA1 (NADH:ubiquinone oxidoreductase subunit A1)
- LMNA (lamin A/C)
- BRCA2 (BRCA2 DNA repair associated)
- FANCA (FA complementation group A)
- FAAP24 (FA core complex associated protein 24)
- XRCC2 (X-ray repair cross complementing 2)
- IRF8 (interferon regulatory factor 8)
- FANCI (FA complementation group I)
- AKT1 (AKT serine/threonine kinase 1)
- RUNX1 (RUNX family transcription factor 1)
- EGR1 (early growth response 1)
- EIF2AK2 (eukaryotic translation initiation factor 2 alpha kinase 2)
- IGF2R (insulin like growth factor 2 receptor)
- BAX (BCL2 associated X, apoptosis regulator)
- FANCE (FA complementation group E)
- CAV1 (caveolin 1)
- ERCC1 (ERCC excision repair 1, endonuclease non-catalytic subunit)
- FANCB (FA complementation group B)
- MIR181C (microRNA 181c)
- MECOM (MDS1 and EVI1 complex locus)
- IL3RA (interleukin 3 receptor subunit alpha)
- IFNG (interferon gamma)
- FANCL (FA complementation group L)
- ATM (ATM serine/threonine kinase)
- PIK3CG (phosphatidylinositol-4,5-bisphosphate 3-kinase catalytic subunit gamma)
- FEN1 (flap structure-specific endonuclease 1)
- TNF (tumor necrosis factor)
- MIR503 (microRNA 503)
- PARP1 (poly(ADP-ribose) polymerase 1)
- USP1 (ubiquitin specific peptidase 1)
- FANCF (FA complementation group F)
- FANCD2 (FA complementation group D2)
- RAD18 (RAD18 E3 ubiquitin protein ligase)
- HSP90AA1 (heat shock protein 90 alpha family class A member 1)
- XPO1 (exportin 1)
- CEBPD (CCAAT enhancer binding protein delta)
- TP73 (tumor protein p73)
- FANCC (FA complementation group C)
- DCLRE1B (DNA cross-link repair 1B)
- VIM (vimentin)
- FANCG (FA complementation group G)
- ZBTB32 (zinc finger and BTB domain containing 32)
- CDC42 (cell division cycle 42)
- TLR8 (toll like receptor 8)
- NBN (nibrin)
- PALB2 (partner and localizer of BRCA2)
- IL1B (interleukin 1 beta)
- ZEB1 (zinc finger E-box binding homeobox 1)

Gene list: fanconi
